microRNA set: GO0035497 camp response element binding
Species: Homo sapiens
Database: miEAA, miRWalk GO mature

microRNAs (44):
hsa-miR-34b-3p, hsa-miR-200b-3p, hsa-miR-760, hsa-miR-204-5p, hsa-miR-92a-3p, hsa-miR-185-5p, hsa-let-7c-5p, hsa-let-7b, hsa-miR-19b-3p, hsa-miR-21-5p, hsa-miR-34b-5p, hsa-miR-370-3p, hsa-miR-125b-5p, hsa-let-7f-5p, hsa-let-7e-5p, hsa-miR-98-5p, hsa-miR-122-5p, hsa-miR-335-5p, hsa-miR-203a-3p, hsa-miR-103a-3p, hsa-miR-30a-5p, hsa-let-7g-5p, hsa-miR-26b-5p, hsa-miR-155-5p, hsa-miR-15a-5p,
hsa-miR-34a-5p, hsa-let-7d-5p, hsa-let-7b-5p, hsa-miR-16-5p, hsa-miR-99a-5p, hsa-miR-342-3p, hsa-let-7c, hsa-miR-93-5p, hsa-miR-124-3p, hsa-miR-26a-5p, hsa-miR-374b-5p, hsa-miR-149-5p, hsa-miR-182-5p, hsa-let-7g, hsa-miR-29c-3p, hsa-let-7e, hsa-miR-101-3p, hsa-let-7a-5p, hsa-miR-34c-5p
